Pathway: BIOCARTA_EIF2_PATHWAY
Species: Rattus norvegicus
Database: MSigDB C2, Enrichment Map gene sets
Note: members projected from human orthologs

Genes (9):
- Eif2ak1 (eukaryotic translation initiation factor 2 alpha kinase 1)
- Eif2ak2 (eukaryotic translation initiation factor 2-alpha kinase 2)
- Eif2ak3 (eukaryotic translation initiation factor 2 alpha kinase 3)
- Eif2ak4 (eukaryotic translation initiation factor 2 alpha kinase 4)
- Eif2b5 (eukaryotic translation initiation factor 2B subunit epsilon)
- Eif2s1 (eukaryotic translation initiation factor 2 subunit alpha)
- Eif2s2 (eukaryotic translation initiation factor 2 subunit beta)
- Eif2s3 (eukaryotic translation initiation factor 2 subunit gamma)
- Gsk3b (glycogen synthase kinase 3 beta)
